microRNA set: ZNF26
Species: Homo sapiens
Database: miEAA, NPInter mature

microRNAs (24):
- hsa-miR-129-2-3p
- hsa-miR-206
- hsa-miR-613
- hsa-miR-1-3p
- hsa-miR-1283
- hsa-miR-1178-3p
- hsa-miR-433-3p
- hsa-miR-335-3p
- hsa-miR-202-3p
- hsa-miR-129-5p
- hsa-miR-137-3p
- hsa-miR-1299
- hsa-miR-494-3p
- hsa-miR-524-3p
- hsa-miR-1278
- hsa-miR-146a-3p
- hsa-miR-520d-3p
- hsa-miR-384
- hsa-miR-4272
- hsa-miR-607
- hsa-miR-1272
- hsa-miR-1305
- hsa-miR-3164
- hsa-miR-603
